Organism: Homo sapiens
Source: Harmonizome dataset COSMIC Cell Line Gene Mutation Profiles
Set type: cell line
Association: gene-cell line associations by mutation of gene in cell line
Measurement: gene mutation by data aggregation

Genes (666):
AARSD1, ABCA4, ABCB8, ABCB9, ABCC6, ABI1, ABL1, ACAD10, ACAD11, ACIN1, ACSBG2, ACSF3, ACTA1, ACTG1, ADAM11, ADAM15, ADAM18, ADAM19, ADAM22, ADCY5, ADGRB1, ADGRB3, ADGRG2, ADORA2A-AS1, AHNAK2,
AK3, AKAP12, AKR1C2, ALMS1, ALPK2, ALS2, AMPD1, ANK1, ANK3, ANKFN1, ANKRD24, ANKRD36, ANKRD42, AP4B1, APCDD1L, APPL2, AQP11, ARC, ARHGAP1, ARHGEF18, ARHGEF40, ARMC1, ARSD, ASAP2, ASPH,
ATAD2, ATF6, ATF7IP2, ATP13A3, ATP1A3, ATP8A1, ATR, AXDND1, B3GALT2, BAHCC1, BCL9, BLTP3A, BMP1, BOD1L1, BSN, C1QTNF8, C3, C4A, C4B, C5, C8A, CACNA1E, CACNA1I, CAPN2, CASC3,
CASKIN2, CCDC13, CCDC142, CCDC148, CCDC17, CCDC70, CCDC85A, CCDC87, CCL1, CCR8, CCT6B, CD79B, CD93, CDAN1, CDH4, CDK5RAP2, CEACAM1, CELSR1, CELSR2, CENPC, CEP126, CEP164, CEP89, CFAP44, CFTR,
CGNL1, CGREF1, CHAF1A, CHD6, CHTF18, CIMIP2A, CLCNKB, CLRN2, CLSTN3, CNGA3, CNGA4, CNGB1, CNST, COL4A3, COL5A2, COL5A3, COL6A5, COL7A1, COPB1, CPAMD8, CPOX, CR1, CREBBP, CREG1, CRHR1,
CRPPA, CRYBG1, CSMD1, CSRNP3, CTBP2, CTPS1, CTPS2, CTSF, CUBN, CUL4A, CUX1, CXADR, CYFIP1, CYLC2, DACH2, DAGLB, DAXX, DCC, DCHS1, DCTN1, DDX60, DEFB131A, DENND5A, DGKI, DGKZ,
DHRS12, DHRS7B, DHTKD1, DKK2, DMD, DNAAF1, DNAAF5, DNAH10, DNAH11, DNAH3, DNAH5, DNAH8, DNAJC10, DOCK5, DOCK9, DOP1B, DOT1L, DPM1, DPY19L3, DPYD, DSP, DST, DUSP13B, DUSP16, DVL2,
EDNRA, EEF1B2, EIF3L, EIF4G2, ELL, ENPEP, ENTREP3, EP300, EPB41L3, EPHA7, EPHB4, EPSTI1, ERC2, ERCC2, ERI2, ESRP1, ESRP2, EVC, F12, FAHD2B, FAM149B1, FAM151A, FAM153B, FAM3B, FAM47E,
FAM86B1, FANCB, FANCM, FAP, FASTKD1, FAT1, FBLN5, FBXO7, FCGBP, FCHO1, FCRLB, FGD5, FGFRL1, FKBP9, FKBPL, FLG, FLVCR2, FMN2, FMNL2, FRMPD4, FRZB, FUS, FZD4, GABRB2, GAGE2D,
GAL3ST4, GALE, GBA1, GC, GCC2, GCN1, GEMIN5, GFER, GHSR, GIMAP1, GJD3, GLIS1, GPI, GPR174, GRIA1, GRIK4, GTF3C5, GTPBP2, GUCY2C, GZMA, H4C5, HDAC9, HECW2, HELZ, HELZ2,
HERC2, HEXD, HGFAC, HK2, HOXA5, HPS3, HPSE, HRNR, HTR3A, HTRA2, IFI30, IGF2R, IGFBP3, IGHMBP2, IL13RA1, IL1RAP, ING3, INMT, INTU, IPCEF1, IQGAP3, IRF1, ITGB6, ITIH2, ITPRID1,
IZUMO1R, JAG2, JMJD7-PLA2G4B, KANK4, KARS1, KAT5, KCNA5, KCNAB1, KCNB2, KDM3A, KDM4C, KIAA0319, KIAA1671, KIDINS220, KIF13A, KIF19, KIF21B, KIF24, KIF26B, KIF27, KIF2B, KIF2C, KMT2D, KRTAP10-4, LAMB4,
LAMC3, LAMP3, LAPTM5, LCMT2, LCTL, LILRA1, LIPE, LMTK2, LOC81691, LOXL1, LPIN3, LPP, LRBA, LRIF1, LRP2, LRRC4B, LRRC7, LRRC8C, LRRN2, LSG1, LYST, MACF1, MAMDC4, MAP2K3, MAP3K20,
MAP3K4, MAPKBP1, MAST1, MAST4, MBD3L2, MCM3, MDM4, ME1, MEP1A, METTL17, METTL27, MEX3B, MFSD6, MGST2, MINDY2, MKI67, MLXIPL, MRAP2, MRPL14, MRTO4, MTMR14, MTMR4, MUC12, MUC16, MUC21,
MUC4, MUC5AC, MUC5B, MXRA5, MYC, MYH13, MYOF, NANOGP1, NAP1L1, NARS2, NBAS, NBEAL2, NBPF14, NEB, NECTIN1, NEK11, NFKB1, NID1, NIPBL, NKX3-1, NLRP7, NLRX1, NMBR, NOL8, NPAT,
NPHP1, NPRL2, NR0B1, NRCAM, NRSN1, NRXN1, NSMAF, NTMT2, NUCKS1, NUDT12, NUDT15, NUDT22, NUP210, NUP214, NXPH2, OLFM1, OLFML2A, ONECUT1, OR14K1, OR1M1, OR2M2, OR2T2, OR2T35, OR52E8, OR52M1,
OR52N4, OR52R1, OR5AP2, OR5L1, OR5L2, OR8I2, ORC1, OTUD1, OXA1L, PACS1, PCBP4, PCDHA9, PCDHB4, PDCD1LG2, PDE6C, PDS5A, PEBP4, PEX13, PFKFB4, PGAP6, PHIP, PHTF2, PIK3R1, PIKFYVE, PITPNM2,
PKD1, PKHD1, PLA2G1B, PLCG2, PLD3, PLEC, PLEKHG3, PLS1, PLXNA1, PLXNB2, PM20D1, PNLDC1, PNPLA5, PNPLA6, PNPLA8, POLR1E, POTEI, PPAN, PPAN-P2RY11, PPARGC1B, PPFIA3, PPM1G, PPP1R26, PPP3R1, PRB1,
PRDM13, PRDM2, PREP, PREPL, PREX2, PRKCB, PRKCQ, PRLHR, PRPF3, PRUNE1, PTGES3L, PTGES3L-AARSD1, PTPRK, PXK, QSER1, RAB39B, RAD51AP2, RAI1, RAI14, RALBP1, RAP2C, RAPGEF4, RASGRP4, RB1, RBM19,
RBMY1J, RCSD1, RETSAT, REV3L, RFPL4A, RHOBTB1, RHOXF2B, RLBP1, RNF130, RNF17, ROBO2, ROM1, RPLP0, RSAD1, RTKN2, RTN2, RTN4, RYR2, S1PR2, SAGE1, SAMD9, SCD5, SCFD1, SDK2, SECTM1,
SENP5, SENP6, SENP7, SERPINA12, SERPINB6, SETD5, SETX, SGSM1, SH3BGR, SH3PXD2A, SHANK3, SHB, SHROOM3, SIGLEC16, SIM1, SIPA1L2, SIX2, SLC12A3, SLC12A5, SLC17A8, SLC2A3, SLC35F4, SLC38A10, SLC38A8, SLC39A11,
SLC3A1, SLC44A4, SLC4A11, SLC4A2, SLC5A3, SLC6A17, SLC6A19, SLC7A10, SLC7A7, SLITRK4, SLX4, SMAD5, SMU1, SNED1, SOCS5, SORBS2, SP140L, SPAG1, SPATA2, SPEF2, SPON2, SPTB, SPTBN4, SRRM2, SSH1,
SSR4, SSTR4, ST6GAL1, STOX2, STXBP3, SUSD2, SVIL, SYNE1, SYT17, SZT2, TANC1, TAS2R40, TAS2R41, TBCK, TCF3, TCHH, TEKT1, TENM1, TENM2, TEP1, TESPA1, TEX15, TGM6, THAP3, THBS2,
THBS3, TLCD4, TM4SF18, TMC5, TMCO4, TMED9, TMEM143, TMEM174, TMOD2, TMPRSS7, TNRC6C, TOE1, TOR1AIP1, TOR1AIP2, TOX, TP53, TP53AIP1, TP63, TPD52L1, TPR, TRIM27, TRIM28, TRIM49C, TRIM69, TRMT10A,
TRMT11, TRMT2A, TRPS1, TRPV6, TSEN54, TSHZ2, TSPAN18, TST, TTF2, TTN, TUBA1A, TUBB8, TULP4, TXNDC2, UBE2J1, UBE3C, UBXN10, UCMA, UGT1A4, UMODL1, USP24, USP25, UTP20, VASH2, VAT1L,
VCX3A, VKORC1, VWDE, WDR25, WDR27, WHRN, WNK2, WRN, WTAP, XPO6, YBX2, YIPF7, YWHAZ, ZBED4, ZBTB17, ZCWPW1, ZDBF2, ZFHX3, ZFYVE26, ZIC2, ZMYND8, ZNF175, ZNF222, ZNF253, ZNF337,
ZNF343, ZNF423, ZNF438, ZNF45, ZNF492, ZNF501, ZNF507, ZNF530, ZNF592, ZNF606, ZNF608, ZNF800, ZNF816, ZNG1A, ZSCAN29, ZWILCH

Gene set: GI-1
A immortal human brain-derived cell line cell that has the characteristics: Human glioma separated from gliosarcoma. (Cell Line Ontology, CLO_0050634)
